Organism: Homo sapiens
Source: Enrichr library Rummagene transcription factors
Set type: gene sets mined from supplementary tables of open-access papers
Resource: https://rummagene.com/

Genes (194):
ABHD5, ABTB1, ACAP3, ACP6, ADAM19, ADAMTSL4, ADAR, AGPAT1, AGTRAP, AIF1, AMPD2, ANO10, ARAP3, ARG1, ARHGAP26, ARHGEF11, ARHGEF2, ARID5A, ARPC4, ATG4B, ATG7, ATP6V0B, BAP1, BASP1, BCL6,
CAPG, CCNJL, CD14, CD74, CDA, CDC42EP3, CHIC2, CHST2, CNPY3, CPT2, CSF1R, CSF3R, CSRNP1, CTDSP1, CTNNBIP1, CXCR1, DDX41, DEDD, DEF6, DGKG, DIAPH1, DOK3, DTNBP1, DUSP1, DYSF,
ECE1, EFHD2, ELAPOR1, FAM193B, FAM53C, FCER1G, FGR, FLOT1, FOSL2, GAK, GALNT2, GATAD2B, GCM1, GNAI2, GPSM3, GPX3, GRK6, H1-10, H6PD, HAVCR2, HCLS1, HDLBP, HK3, HPCAL1, HPSE,
IGF2R, IL1RN, INO80B, INPP5D, IQSEC1, IRF1, JARID2, KCNAB2, KDM1B, KIAA0040, KIAA0232, KIAA0319L, KIT, KLHDC8B, KLHL18, KLHL21, LAPTM5, LEMD2, LGR6, LMAN2, LMO4, LST1, MAD2L2, MAML3, MAP7D1,
MAPKAPK3, MGAT1, MTF1, MTMR14, MTX1, MXD3, MYD88, MYO7B, NAGK, NBEAL2, NCF2, NCSTN, NDUFS2, NEU1, NFYC, PADI2, PADI4, PDLIM7, PEF1, PFKFB4, PGD, PHC2, PLOD1, PLXND1, PMF1,
PMF1-BGLAP, PPM1M, PPP1R10, PRKCD, PRKCZ, PSD4, PSRC1, PTAFR, RAB24, RERE, RGL2, RGS14, RHOB, RNF19B, RNPEP, ROPN1L, RPS6KA1, S100A11, S100A4, S100A6, S100A9, SEMA4A, SH3BGRL3, SH3BP5L, SH3RF3,
SH3TC1, SHISA5, SKIC2, SLC11A1, SLC25A20, SLC26A8, SLC27A3, SLC36A1, SLC49A4, SLC5A6, SLC6A6, SLC9A1, SMAP2, SQSTM1, SRA1, STK10, STK11IP, STK40, STX11, SYTL1, SYTL3, TAF12, TAGLN2, TAPBP, TBC1D1,
TBC1D14, TENT5A, TFEB, TKT, TMEM115, TMEM127, TNFRSF1B, TNFRSF9, TRANK1, TREM1, TRIM62, TUBA4A, UBR4, UBXN11, VPS72, WDTC1, YIPF3, ZBTB48, ZNF672

Set: PMC9434001-Table 4.XLSX-Sheet1-ZBTB7B ZBTB7B
Study: PMC9434001
